Disease: Overriding aorta
Species: Homo sapiens
Database: DisGeNET, all sources
UMLS: C0265886
Class: Congenital Abnormality

Score 0.1 to 0.3 (14):
FGFR2, COX7B, ELN, GTF2I, HCCS, LIMK1, RFC2, CLIP2, BAZ1B, GTF2IRD1, TGDS, TBL2, NDUFB11, NEK9

Score below 0.1, mostly text-mined (3):
MEF2C PDE2A TGFB1
